Organism: Homo sapiens
Source: Enrichr library PhenGenI Association 2021
Set type: genes mapped to variants associated with a trait
Resource: https://www.ncbi.nlm.nih.gov/gap/phegeni

Genes (17):
- BCL9 (BCL9 transcription coactivator)
- CDH13 (cadherin 13)
- CDH7 (cadherin 7)
- CSPG4P13 (chondroitin sulfate proteoglycan 4 pseudogene 13)
- CTH (cystathionine gamma-lyase)
- KRT18P63 (keratin 18 pseudogene 63)
- LHX2 (LIM homeobox 2)
- LINC00305 (long independently transcribed non-coding RNA 305)
- LINC01115 (long independently transcribed non-coding RNA 1115)
- LINGO1 (leucine rich repeat and Ig domain containing 1)
- PAICSP4 (phosphoribosylaminoimidazole carboxylase, phosphoribosylaminoimidazole succinocarboxamide synthetase pseudogene 4)
- PIGFP2 (phosphatidylinositol glycan anchor biosynthesis class F pseudogene 2)
- RPL21P46 (ribosomal protein L21 pseudogene 46)
- RSL24D1P7 (ribosomal L24 domain containing 1 pseudogene 7)
- SMARCA2 (SWI/SNF related BAF chromatin remodeling complex subunit ATPase 2)
- TMEM18 (transmembrane protein 18)
- VLDLR-AS1 (VLDLR antisense RNA 1)

Gene list: Doxorubicin
